GO term: lipid binding
Species: Xenopus tropicalis
Database: Gene Ontology annotations
Description: Binding to a lipid.
Identifier: GO:0008289
Parent terms: is a binding
Child terms with annotated genes: lipopolysaccharide binding (2); steroid binding (56); fatty acid binding (16); phospholipid binding (212); triglyceride binding (2); isoprenoid binding (8); diacylglycerol binding (5); lipid antigen binding (1); sphingolipid binding (5); lipopeptide binding (5); fatty acid derivative binding (12)
Aspect: molecular function
Evidence codes: IBA biological aspect of ancestor; IEA electronic annotation; ISS sequence or structural similarity

Genes annotated directly (2):
- coq9 (coenzyme Q9): enables, IEA; ISS; IBA
- bin3 (bridging integrator 3): contributes to, IBA

Genes annotated directly: enables, IEA (76):
- acot11 (acyl-CoA thioesterase 11)
- acot12 (acyl-CoA thioesterase 12)
- apoa1 (apolipoprotein A-I)
- apoa4 (apolipoprotein A4)
- apoa5 (apolipoprotein A5)
- apoe (apolipoprotein E)
- apol3 (apolipoprotein L3)
- apol6 (apolipoprotein L6)
- bpi (bactericidal permeability increasing protein (provisional))
- bpi.4 (bactericidal permeability increasing protein, gene 4)
- bpi5 (bactericidal permeability increasing protein 5)
- bpifb2 (BPI fold containing family B member 2)
- bpifb4 (BPI fold containing family B member 4)
- bpil (bactericidal permeability increasing protein like)
- cert1 (ceramide transporter 1)
- cetp (cholesteryl ester transfer protein)
- crabp1 (cellular retinoic acid binding protein 1)
- crabp2 (cellular retinoic acid binding protein 2)
- dlc1 (DLC1 Rho GTPase activating protein)
- esyt1 (extended synaptotagmin-like protein 1)
- esyt2 (extended synaptotagmin-like protein 2)
- esyt3 (extended synaptotagmin protein 3)
- fabp1 (fatty acid binding protein 1)
- fabp2 (fatty acid binding protein 2)
- fabp3 (fatty acid binding protein 3)
- fabp4 (fatty acid binding protein 4, adipocyte)
- fabp5 (fatty acid-binding protein 5)
- fabp6 (fatty acid binding protein 6, ileal)
- fabp7 (fatty acid binding protein 7, brain)
- fyb1 (FYN binding protein 1)
- LOC100145115 (uncharacterized LOC100145115)
- LOC100145779 (bactericidal permeability-increasing protein)
- LOC100490096 (rho GTPase-activating protein 7)
- LOC100493446 (extended synaptotagmin-1)
- LOC100493597 (extended synaptotagmin-1)
- LOC101730424 (apolipoprotein L6)
- LOC101732649 (extended synaptotagmin-1)
- LOC101732711 (extended synaptotagmin-1)
- LOC101733674 (stAR-related lipid transfer protein 4-like)
- LOC105945363 (extended synaptotagmin-1)
- LOC116407929 (extended synaptotagmin-3-like)
- LOC116407959 (extended synaptotagmin-1-like)
- LOC116409673 (extended synaptotagmin-1-like)
- LOC116409817 (extended synaptotagmin-1-like)
- LOC116411089 (extended synaptotagmin-1-like)
- LOC116412463 (steroidogenic acute regulatory protein-like)
- mttp (microsomal triglyceride transfer protein, gene 1)
- mttp.2 (microsomal triglyceride transfer protein, gene 2)
- osbp (oxysterol binding protein)
- osbp2 (oxysterol binding protein 2)
- osbpl10 (oxysterol binding protein like 10)
- osbpl11 (oxysterol binding protein like 11)
- osbpl1a (oxysterol binding protein like 1A)
- osbpl2 (oxysterol binding protein like 2)
- osbpl3 (oxysterol binding protein like 3)
- osbpl6 (oxysterol binding protein like 6)
- osbpl8 (oxysterol binding protein like 8)
- osbpl9 (oxysterol binding protein like 9)
- pdzd8 (PDZ domain containing 8)
- pltp (phospholipid transfer protein)
- pmp2 (peripheral myelin protein 2)
- rbp1 (retinol binding protein 1)
- rbp2 (retinol binding protein 2)
- rbp5 (retinol binding protein 5)
- star (steroidogenic acute regulatory protein)
- stard10 (StAR related lipid transfer domain containing 10)
- stard13 (StAR related lipid transfer domain containing 13)
- stard15 (StAR-related lipid transfer (START) domain containing 15)
- stard3 (StAR related lipid transfer domain containing 3)
- stard4 (StAR related lipid transfer domain containing 4)
- stard5 (StAR related lipid transfer domain containing 5)
- stard6 (StAR related lipid transfer domain containing 6)
- stard7 (StAR related lipid transfer domain containing 7)
- stard8 (StAR related lipid transfer domain containing 8)
- stard9 (StAR related lipid transfer domain containing 9)
- XB5907626 (provisional ortholog of fatty acid binding protein 1)

Genes annotated directly: enables, IEA; IBA (4):
- apold1 (apolipoprotein L domain containing 1)
- LOC101734993 (apolipoprotein L3-like)
- tex2 (testis expressed 2 gene 1)
- tex2.2 (testis expressed 2, gene 2)

Genes annotated directly: enables, IBA (6):
- fis1 (fission, mitochondrial 1)
- gtsf1 (gametocyte specific factor 1)
- LOC101730357
- LOC101730482
- scarb1 (scavenger receptor class B member 1)
- unc119 (unc-119 lipid binding chaperone)

Further genes annotated to more specific terms (261):
mtss1.2, syt15, arfip2, anxa6, anxa1, ar, rbp4, LOC100493137, amph, anxa3, oc90, acbd7, snx11, zfyve1l, npc2, sap30l, c2cd5, sytl4, snx3, rasa2, snx21, dbi, syt5, pick1, LOC100496628,
zranb2, hip1, gramd1b, unc13c, gle1, zfyve1, sptbn1, veph1, vdr, tmem221, pla2g1b, gramd1a, pacsin3, erlin1, adap1, esr2, map1lc3a, LOC100496796, golph3, LOC116407702, arhgap15, anxa10, gltp, epn2, clint1,
shbg, atg2b, amer3, syt3, pitpnb.2, stard3nl, plekha5, cpne1, tlr6, acox1, MGC147475, plekha8, rbp3, soat1, arfip1, anxa7, bbs5, syt6, atg2a, pitpnb, rbp4l, npc1l1, syt13, acbd6, arhgap9,
rubcnl, adap2, snx22, syt7, trim72, arap2, sptb, syt4, LOC116412604, syt12, mtss1, syt16, dennd1a, bin1, zfyve19, zfyve9, pla2g4f, snx14, capg, anxa5, frmpd4, rorc, psd3, LOC101730842, esrrg,
LOC101730739, acadvl, gpr119, anxa1.3, vil1, syt8, syt11, LOC100496020, pacsin2, zfyve28a, snx10, pla2g1bl, pla2g10, golph3l, tecpr1, acbd3, syt10, anxa13, esrra, syt17, map1lc3b, pla2g2d, cpne3, gc, cln8,
acox2, flii, pla2g4a, cpne7, fitm2, cptp, pacsin1, psd, rubcn, scap, LOC100488536, insig2, esrrb, adap1l, vps36, LOC100494783, paqr8, esr1, LOC101732881, wipi1, gpr17, cpne5, pitpnc1l, LOC100487148, washc2c,
pla2g4d, arhgap23, gpr183.2, gpr141, LOC100485927, picalml, plekha4, npc1, LOC116409453, amer2, gin1, exoc7, GPR205A, LOC100496229, avil, zfyve16, myof, syt2, arap3, gpr183, unc13a, acbd5, syt14, mtss2, pla2g2e,
acoxl, LOC116407976, snx12, anxa9, scin, dennd1c, LOC116410220, pcyt1a, apom, sptbn2, nr3c2, svil, anxa2, rora, pitpnm2, phlda2, mapkap1, gcdh, gabarapl2, LOC100497338, picalm, hsd11b1, phlda1, arhgap32, snx24,
sptbn4, syt9, tmem97, zfyve26, dapp1, insig1, cpne8, syt1, vill, map1lc3c, myo10, opn5, havcr1, tlr1, LOC116409470, snx4, eci2, plekha2, pitpna, arap1, tlr2, wipi2, rasa4, pitpnc1, nup62,
wdr45, anxa4, LOC116409541, anxa11, plekhn1, bin2, sestd1, sytl5, eea1, anxa1.2, soat2, snap91, gramd1c, timd4, LOC100495326, pgr, plekha1, nr3c1, gabarapl1, acox3, acbd4, snx20, gabarap, amer1, cpne2,
jmjd7-pla2g4b, esrrgr, gsn, cpne9, snx27, epn3, exoc1, wdr45b, gltpd2, hip1r, cpne4
